PMC11018843__F1
Homo sapiens, Harmonizome dataset PFOCR Pathway Figure Associations 2024

Main cytosolic DNA sensors and their downstream pathways (Pathway Figure Optical Character Recognition, )

Study: PMC11018843
Link: https://pfocr.wikipathways.org/figures/PMC11018843__F1.html
Set type: pathway
Association: protein-pathway associations extracted from figures in published literature
Measurement: association by literature curation

Genes (24):
AIM2 ATG5 BTK CCL2 CCL20 CCL26 CCL5 CGAS CXCL10 DDX41 FADD FADS2 IFI16 IRF3 MLKL MTOR RIPK1 RIPK3 SEC24C STAT6 TBK1 TRAF2 WIPI2 ZBP1
